# CUTA

Organism: Homo sapiens
Source: miEAA, NPInter mature

microRNAs (10):
- hsa-miR-130a-3p
- hsa-miR-139-3p
- hsa-miR-154-3p
- hsa-miR-202-3p
- hsa-miR-23a-3p
- hsa-miR-23b-3p
- hsa-miR-23c
- hsa-miR-342-3p
- hsa-miR-433-3p
- hsa-miR-582-3p
